GO term: stimulatory killer cell immunoglobulin-like receptor signaling pathway
Species: Sus scrofa
Database: Gene Ontology annotations
Description: The series of molecular signals initiated by a ligand binding to a killer cell immunoglobulin-like receptor capable of cellular activation.
Identifier: GO:0002222
Synonyms: stimulatory killer cell immunoglobulin-like receptor signalling pathway; stimulatory KIR signaling pathway
Parent terms: is a innate immune response activating cell surface receptor signaling pathway
Aspect: biological process
Evidence codes: IEA electronic annotation; ISS sequence or structural similarity

Genes annotated directly (1):
- TYROBP (transmembrane immune signaling adaptor TYROBP): involved in, ISS; IEA
